Gene set: Giant papillary conjunctivitis
Species: Homo sapiens
Database: Enrichr library Rare Diseases GeneRIF ARCHS4 Predictions
Set type: genes associated with a disease
Resource: https://www.ncbi.nlm.nih.gov/gene/about-generif

Genes (200):
ABTB1, ACSL1, ADA2, ADAM8, ADCY7, ADGRE2, ADGRE5, ALOX5, AMPD3, AOAH, AP5B1, APBB1IP, APOBEC3A, APOBR, APOL6, AQP9, ARAP1, ARHGAP25, ARHGAP27, ARHGAP30, ARHGAP45, ARRB2, BCL3, C3AR1, C5AR1,
CASP4, CASP5, CCR1, CCR5, CD300LB, CD4, CD53, CD68, CD86, CDC42SE1, CFP, CLEC4E, CLEC7A, CSF2RB, CTSS, CTSZ, CYBB, CYTH1, CYTH4, DDX60L, DHX58, DOCK2, DOCK8, DOK3, DPEP2,
DTX3L, EFHD2, EHBP1L1, EHD1, ELF4, EMILIN2, EPSTI1, EVI2B, FCER1G, FCGR2C, FCGR3A, FCGRT, FGL2, FGR, FMNL1, FPR1, FPR2, GBP2, GLIPR2, GMIP, GNAI2, GPSM3, HCK, HCLS1, HK3,
HLA-A, HLA-B, HLA-E, IFI30, IFNGR2, IGSF6, IL10RA, IL17RA, IL6R, IRF1, IRF5, IRF9, ITGAM, ITGAX, LAPTM5, LCP1, LCP2, LGALS9, LILRA1, LILRA2, LILRA6, LILRB1, LILRB2, LILRB3, LILRB4,
LITAF, LRRC25, LSP1, LYN, MAN2B1, MGAT1, MOB3A, MPEG1, MVP, MX2, MXD1, MYD88, MYO1F, MYO1G, MYO9B, NADK, NCF1, NCF1B, NCF1C, NCF2, NCF4, NCKAP1L, NFAM1, NFKB2, NINJ1,
NLRC4, NLRC5, NOD2, NPL, OAS1, OAS2, OSCAR, P2RY13, PARP14, PIK3AP1, PIK3CD, PIK3R5, PILRA, PLCB2, PLEKHO1, PLEKHO2, PPM1M, PPP1R18, PRKCD, PTAFR, PTPN6, PTPRE, RASSF5, RELB, RHOG,
RIN3, RNF149, RNF19B, RPS6KA1, SAMHD1, SBNO2, SECTM1, SELPLG, SIGLEC1, SIGLEC14, SIGLEC5, SIGLEC9, SIRPA, SIRPB1, SIRPB2, SLC11A1, SLC15A3, SLC43A2, SMAP2, SPI1, SQOR, STAT6, STX11, STXBP2, TAP1,
TBXAS1, TCIRG1, THEMIS2, TLR1, TLR2, TLR4, TLR6, TLR8, TMEM127, TNFAIP2, TNFRSF14, TNFRSF1B, TNIP1, TRAF1, TREM1, TRIM22, TRIM25, TYMP, TYROBP, UNC93B1, VASP, VAV1, VSIR, WAS, WIPF1
